# phosphatidylinositol phosphate biosynthetic process

Organism: Candida parapsilosis CDC317
Source: Gene Ontology annotations
Aspect: biological process
Evidence codes: IEA electronic annotation

The chemical reactions and pathways resulting in the formation of phosphatidylinositol phosphate.

Genes annotated directly (1):
- CPAR2_603180 (uncharacterized protein): acts upstream of or within, IEA

Further genes annotated to more specific terms (1):
- VPS34 (phosphatidylinositol 3-kinase)

Identifier: GO:0046854
Synonyms: phosphatidylinositol phosphate biosynthesis; PIP biosynthesis; PtdInsP biosynthesis
Parent terms: is a glycerophospholipid biosynthetic process
Child terms with annotated genes: phosphatidylinositol-3-phosphate biosynthetic process (1)
